Organism: Homo sapiens
Source: Enrichr library Rare Diseases AutoRIF Gene Lists
Set type: genes associated with a disease
Resource: https://amp.pharm.mssm.edu/geneshot/

Genes (12):
SLC37A2, GNPTAB, CD79B, SCD, SCARF2, PTH, CD36, CD79A, FAM20C, COL1A2, POMC, COL1A1

Set: Hyperostosis cortical infantile
